Kahrizi syndrome
Xenopus tropicalis, Alliance of Genome Resources disease annotations

A syndrome that is characterized by mental retardation, cataracts, coloboma, kyphosis, and coarse facial features and has material basis in mutation in the SRD5A3 gene.

Identifier: DOID:0050807
Synonyms: intellectual disability-cataract-coloboma-kyphosis syndrome; intellectual disability, Kahrizi type; KHRZ; mental retardation, cataract, coloboma, and kyphosis, autosomal recessive
Parent terms: is a autosomal recessive disease; is a intellectual disability; is a coloboma; is a syndrome; is a kyphosis; is a cataract; is a Facies
Evidence codes: IEA electronic annotation

Associated genes (1):
- srd5a3 (steroid 5 alpha-reductase 3): implicated via orthology, IEA based on SRD5A3 (Hsa)
